Organism: Homo sapiens
Source: Harmonizome dataset TISSUES Text-mining Tissue Protein Expression Evidence Scores
Set type: tissue
Association: protein-tissue associations from automated text-mining of biomedical literature
Measurement: association by text-mining

Genes (14):
CST7, SGCA, SELENON, DMD, ZC3H12D, SNAP25, LMNB1, PMP22, PGK1, CAMP, VCL, ALB, GAD2, B2M

Gene set: extensor digitorum brevis
A muscle on the dorsum of the foot that extends the toes. (BRENDA Tissue and Enzyme Source Ontology, BTO_0001337)
